Human adenovirus 66 peripentonal hexon associated protein IIIa precursor (gene: L1)
Homo sapiens, Enrichr library Virus-Host PPI P-HIPSTer 2020

Set type: human proteins that interact, or are predicted to interact, with a virus or viral protein
Resource: http://phipster.org/

Genes (20):
YWHAQ, APP, SRC, CTNNB1, ESR1, BAG3, EP300, STAT3, YWHAZ, YWHAH, GRB2, HSPA4, YWHAE, ATM, STAT1, SFN, YWHAG, UBC, YWHAB, BRCA1
